Set: BIOCARTA_ALK_PATHWAY
Species: Homo sapiens
Database: MSigDB 2026.2.Hs, BioCarta pathways
Description: ALK in cardiac myocytes. Heart formation is cued by a combination of positive and negative signals from surrounding tissues. Inhibitory signals that block heart formation in anterior paraxial mesoderm include Wnt family members expressed in dorsal neural tube and anti-BMPs expressed in the axial tissues (i.e., noggin in the notochord). Wnt signalling pathway, which is essential for setting up the entire body pattern during embryonic development involves glycogen synthase kinase-3 (GSK3). In the absence of Wnt signaling, GSK3 is active and phosphorylates b-catenin resulting in its degradation by ubiquitin-mediated proteolysis. Activation of Wnt signaling inhibits GSK3, thereby preventing phosphorylation of b-catenin, which is then able to move to the nucleus. There it associates with members of the LEF-1/TCF family of transcription factors, which activate the transcription of genes like cyclin-D1, myc, and MMPs. The Wnt signaling pathway is blocked by a family of secreted proteins such as crescent and Dkk-1 sufficient for induction of heart formation in posterior mesoderm. BMP signaling can also be blocked by the BMP antagonists noggin and chordin, which are secreted from the notochord and cooperate with Wnts to prevent cardiogenesis. Receptors for BMPs, members of the transforming growth factor-beta (TGFb) superfamily, are persistently expressed during cardiac development, yet mice lacking type II or type IA BMP receptors die at gastrulation and cannot be used to assess potential later roles in creation of the heart. Activin receptor-like kinase 3 (ALK3) is specifically required at mid-gestation for normal development of the trabeculae, compact myocardium, interventricular septum, and endocardial cushion. Cardiac muscle lacking ALK3 is specifically deficient in expressing TGFb2, an established paracrine mediator of cushion morphogenesis. In humans, congenital heart defects occur with a prevalence of at least 1% in newborns, and are even more common in death before term. Most frequent are defects in septation and the cardiac valves, and few single gene etiologies are known. The invariable defects in myocardium and AV cushion resulting from congenital deletion of ALK3 provide strong support for its assessment as a candidate gene in human congenital heart disease.

Members (37):
ATF2 ACVR1 TGFBR2 BMP4 SMAD5 TGFBR3 NKX2-5 TGFBR1 MEF2C BMP7 CHRD WNT1 SMAD4 NPPA BMP10 BMPR1A GATA4 TGFB2 BMPR2 MYL2 FZD1 APC NOG RFC1 BMP2
MAP3K7 SMAD6 TGFB3 HNF1A AXIN1 CTNNB1 GSK3B DVL1 BMP5 NPPB SMAD1 TGFB1
